Transcription factor: ZNF787 (zinc finger protein 787)
Species: Homo sapiens
Database: ChEA3 tissue library, prostate
Content: genes co-expressed with the factor in samples of this tissue

Co-expressed genes (300):
SIRT6 RBM42 ZNF282 POLRMT ADRM1 SLX9 DAPK3 SCAF1 DUS3L SSNA1 SLC2A4RG PTBP1 ZMYND19 PIN1 KLF16 ZNF628 CACTIN ABHD8 TIGD5 RPS6KA4 NELFB GJD3 CDC34 MAP1S YJU2
ZNF579 DYNC2I2 NDOR1 UBE2S RAB35 TP53I13 THAP11 LRFN4 RPL8 POLD1 TMEM250 CSNK1G2 TSSC4 ZNF668 PDF NR2F6 DOHH DCAF15 MAP2K2 SAC3D1 GIPC1 ZNF837 RPUSD1 TMUB1 ZNHIT2
CTU2 REXO1 IRF2BP1 CTB-50L17.10 ENDOG TRAF2 WDR18 OGFR HSPBP1 TIMM44 PPP4C TMEM238 MAP3K10 RAVER1 IKBKGP1 ALYREF ZNF768 LMNB2 CLPP SNRPB ZNF598 IRAK1 RNF126 NCLN NOSIP
CENPB TSSK6 TRIM65 REXO4 SH3GL1 MRPL4 PWWP2B SLC52A2 TPGS1 TRIM28 TSR3 SCAND1 TRIR THOP1 ABHD16B ABHD17A KHSRP R3HCC1 STK11 EXOSC4 RILP U2AF2 IKBKG DHX37 FPGS
FBXW5 CDR2L CARD19 NUBP2 ADAT3 HGS SENP3 BORCS6 GMEB2 CDCA4 PRKAR1B NFKBIL1 CCDC137 PUF60 NOC4L PPAN-P2RY11 FLII MRM1 RANGAP1 GPS1 TOMM40 PTGES2 FZD2 RP11-80H5.5 MRPL38
MEX3D TNIP2 ZNF777 WDR46 TBC1D10B GTPBP3 PSMD3 COMTD1 PAF1 NIBAN2 MAP2K7 BTBD6 PPP6R1 TMED1 MRPL41 CHMP1A NAT14 RTN4R ACTR5 FKBP8 SF3A2 TMEM259 SPATA2L BCAR1 CDC37
AEN NELFA FIZ1 MEPCE ZNF784 SNX8 ELAC2 PPAN ZCCHC3 FARSA ANAPC2 ZNF408 DDA1 MCM5 VARS2 SLC4A2 UBTD1 TBL3 ZNF319 FBXL19 LRWD1 EIF6 TCF3 SPINDOC GAS2L1
ARHGEF18 NT5C VPS18 ZNF865 POP7 EIF3G DVL2 E2F1 DDX39A XAB2 BCL2L12 PKMYT1 YIF1A CLUH AGPAT2 CAPN15 TOR4A MPG ARHGAP45 ENKD1 TELO2 ZNF48 TACO1 DDX54 AKT1S1
INPP5E EIF5A UBE2M BSG CCDC85B GTF3C5 KATNB1 MAF1 SIVA1 PPP1R26 SACK1H GGN MRPS34 PPP1R35 SLC10A3 ADISSP NACC1 MGAT4B PPP1R14B MBD3 RNF40 UHRF1 DHX38 AIP LHB
MAPK7 INTS1 PKM GNA11 C11orf68 GPANK1 ANKRD9 TEKTIP1 MYPOP CTD-2410N18.5 PELP1 ERF SART1 PFN1 TPD52L2 ACD DRAP1 SPSB2 RIC8A CCT7 SLC27A4 TAF6L RALY CD320 SCRIB
DNAAF5 SDHAF1 UBXN6 CD2BP2 RGS19 TRAF7 UCK1 DNLZ PPM1G NAGS GPR137 RNH1 NDUFAF8 LSM14B ZNF653 TMEM132A DAZAP1 PLIN3 PNPLA6 SIRT7 DHCR7 MYDGF PKN1 XRCC3 BRAT1
CEP131 BTBD2 BYSL EMC6 PAXX LSR GPKOW MRPL28 EVI5L NUP62 SAMD1 MTA2 KIFC1 BCL9L ZC3H18 TEDC2 CEP170B ZNF512B EDC4 AXIN1 UBALD2 KIF18B BAG6 TUBB4B RRS1
